microRNA set: MIR840
Species: Arabidopsis thaliana
Database: miEAA, miRBase Family precursor

microRNAs (1):
- ath-MIR840
